Gene list: sp100
Organism: Homo sapiens
Source: Harmonizome dataset GeneRIF Biological Term Annotations
Set type: biological term
Association: gene-biological term associations from literature-supported statements describing functions of genes
Measurement: association by literature curation
SP100 nuclear antigen. This gene encodes a subnuclear organelle and major component of the PML (promyelocytic leukemia)-SP100 nuclear bodies. PML and SP100 are covalently modified by the SUMO-1 modifier, which is considered crucial to nuclear body interactions. The encoded protein binds heterochromatin proteins and is thought to play a role in tumorigenesis, immunity, and gene regulation. Alternatively spliced variants have been identified for this gene; one of which encodes a high-mobility group protein. [provided by RefSeq, Aug 2011] (NCBI Entrez Gene Database, 6672)

Genes (10):
- CDC20 (cell division cycle 20)
- DAXX (death domain associated protein)
- ELF4 (E74 like ETS transcription factor 4)
- ESR1 (estrogen receptor 1)
- ETS1 (ETS proto-oncogene 1, transcription factor)
- HIPK2 (homeodomain interacting protein kinase 2)
- ISG20 (interferon stimulated exonuclease gene 20)
- LYZ (lysozyme)
- PML (PML nuclear body scaffold)
- SP100 (SP100 nuclear body protein)
